Phenotype: abnormal sarcoplasmic reticulum morphology
Species: Mus musculus
Database: Mouse Genome Informatics, Mammalian Phenotype annotations of single-gene genotypes
Description: any structural anomaly in the endoplasmic reticulum of skeletal and cardiac muscle, i.e. the complex of vesicles, tubules, and cisternae that form a continuous structure around striated myofibrils, with a repetition of structure within each sarcomere
Identifier: MP:0004088
Parent terms: is a abnormal endoplasmic reticulum morphology; is a abnormal sarcoplasm morphology
Child terms with annotated genes: dilated sarcoplasmic reticulum (9)

Genes whose perturbation gives this phenotype (15):
- Aars1 (alanyl-tRNA synthetase 1): Aars1<sti>/Aars1<tm1Slac> PMID:25422440
- Ank1 (ankyrin 1, erythroid): Ank1<tm1Vso>/Ank1<tm1Vso> PMID:25354526
- Camk2d (calcium/calmodulin-dependent protein kinase II, delta): Camk2d<tm1.1Jhb>/Camk2d<tm1.1Jhb> PMID:23363625
- Casq1 (calsequestrin 1): Casq1<Gt(OST82566)Lex>/Casq1<Gt(OST82566)Lex> PMID:17627988
- Casq2 (calsequestrin 2): Casq2<tm2.1Sgp>/Casq2<tm2.1Sgp> PMID:22298808
- Cmya5 (cardiomyopathy associated 5): Cmya5<tm1Cap>/Cmya5<tm1Cap> PMID:34037836
- Jph1 (junctophilin 1): Jph1<tm1Hta>/Jph1<tm1Hta> PMID:11535622
- Obscn (obscurin, cytoskeletal calmodulin and titin-interacting RhoGEF): Obscn<tm1Chen>/Obscn<tm1Chen> PMID:19584095; Obscn<tm1Chen>/Obscn<tm1Chen> PMID:31098411
- Rapgef4 (Rap guanine nucleotide exchange factor (GEF) 4): Rapgef4<tm1.2Chen>/Rapgef4<tm1.2Chen> PMID:23363625
- Ryr1 (ryanodine receptor 1, skeletal muscle): Ryr1<m1Nisw>/Ryr1<+> PMID:25564733
- Ryr2 (ryanodine receptor 2, cardiac): Ryr2<tm2.1Wex>/Ryr2<tm2.1Wex> PMID:23363625; Ryr2<tm3.1Amks>/Ryr2<+> PMID:22828895; Ryr2<tm4.1Amks>/Ryr2<+> PMID:22828895; 1 more
- Srl (sarcalumenin): Srl<tm1Hta>/Srl<tm1Hta> PMID:15569689
- Stub1 (STIP1 homology and U-Box containing protein 1): Stub1<tm1Cpat>/Stub1<tm1Cpat> PMID:28593200
- Sypl2 (synaptophysin like 2): Sypl2<tm1Hta>/Sypl2<tm1Hta> PMID:10613905
- Trdn (triadin): Trdn<tm1.2Isma>/Trdn<tm1.2Isma> PMID:19843516

Further genes annotated to more specific terms (9):
- Klhl31 (kelch-like 31)
- Mto1 (mitochondrial tRNA translation optimization 1)
- Dmpk (dystrophia myotonica-protein kinase)
- Cacna1s (calcium channel, voltage-dependent, L type, alpha 1S subunit)
- Xlch
- Dmd (dystrophin, muscular dystrophy)
- Mtmr14 (myotubularin related protein 14)
- Cisd2 (CDGSH iron sulfur domain 2)
- Col6a3 (collagen, type VI, alpha 3)
